Organism: Rattus norvegicus
Source: miEAA, miRBase Seed family mature

microRNAs (1):
rno-miR-466c-3p

microRNA set: AUACAUG
